Gene list: Primary Myelofibrosis
Species: Homo sapiens
Database: Enrichr library DisGeNET
Set type: genes associated with a disease
Resource: https://www.disgenet.org

Genes (181):
ABL1, AGGF1, AKT1, ASXL1, ATN1, BCR, BMP1, BMP6, BMP7, BNIP3, BRCA2, BTF3P11, CALR, CBL, CCN2, CD164, CD177, CD34, CD63, CD9, CDKN2A, CDKN2B, CEACAM5, CEACAM6, CEP43,
CHI3L1, CLLS2, CNTNAP1, CRISP2, CRP, CSF1R, CSF2, CSF3, CSF3R, CXCL12, CXCL8, CXCR1, CXCR2, CXCR4, DERL1, DERL2, DLK1, ENG, EPO, EPOR, ETNK1, ETV6, EZH2, F7, FCGR2A,
FGF2, FKBP4, FKBP5, FLT1, FLT3, FN1, FXYD5, GABPA, GATA1, HDAC11, HDAC6, HDAC9, HMGA2, HMGXB4, HP, HPGD, IDH1, IDH2, IFI27, IFNA1, IFNA13, IFNA2, IFNG, IGF2, IL15,
IL1A, IL1B, IL3, IL6, INTS3, ITGB2, JAK1, JAK2, JAK3, JARID2, KIT, KRT7, LAMC2, LDHA, LDHB, LEF1, LINC01152, LOX, LTBR, MCAM, MIR143, MIR146B, MIR155, MIR4319, MIR494,
MIR543, MMP13, MMP14, MMP8, MMRN1, MPL, MRPL28, MTOR, MVD, MYB, NBEAL2, NCOR2, NFE2, NFE2L2, NOG, NOS3, NPM1, NPPB, NR3C1, NRAS, NXT1, PAEP, PAFAH1B1, PAOX, PDGFB,
PDGFRB, PRB1, PRDX2, PRG2, PRSS27, PRSS55, PTH, PTHLH, PTK2, PTPN4, RARB, RARS1, RET, RPS14, RUNX1, SCT, SELP, SETBP1, SF3B1, SH2B3, SLC25A20, SLCO2A1, SOAT1, SOCS1, SOCS3,
SPARC, SPZ1, SRSF2, STAT3, STAT5A, STAT5B, STIM2, STMN1, SUB1, TAC1, TET2, TGFB1, TGFBR2, THBD, THBS1, THBS2, THPO, THY1, TNFRSF11B, TP53, TPO, TRPC4, TSC1, TYK2, TYROBP,
U2AF1, VEGFA, VPS45, YWHAE, ZFPM1, ZMYM2
